Organism: Homo sapiens
Source: Rat Genome Database Pathway Ontology annotations
Evidence codes: IEA electronic annotation

Genes annotated directly: IEA from KEGG (90):
- ACTB (actin beta)
- ACTC1 (actin alpha cardiac muscle 1)
- ACTG1 (actin gamma 1)
- ADCY1 (adenylate cyclase 1)
- ADCY2 (adenylate cyclase 2)
- ADCY3 (adenylate cyclase 3)
- ADCY4 (adenylate cyclase 4)
- ADCY5 (adenylate cyclase 5)
- ADCY6 (adenylate cyclase 6)
- ADCY7 (adenylate cyclase 7)
- ADCY8 (adenylate cyclase 8)
- ADCY9 (adenylate cyclase 9)
- ADRB1 (adrenoceptor beta 1)
- ATP2A2 (ATPase sarcoplasmic/endoplasmic reticulum Ca2+ transporting 2)
- CACNA1C (calcium voltage-gated channel subunit alpha1 C)
- CACNA1D (calcium voltage-gated channel subunit alpha1 D)
- CACNA1F (calcium voltage-gated channel subunit alpha1 F)
- CACNA1S (calcium voltage-gated channel subunit alpha1 S)
- CACNA2D1 (calcium voltage-gated channel auxiliary subunit alpha2delta 1)
- CACNA2D2 (calcium voltage-gated channel auxiliary subunit alpha2delta 2)
- CACNA2D3 (calcium voltage-gated channel auxiliary subunit alpha2delta 3)
- CACNA2D4 (calcium voltage-gated channel auxiliary subunit alpha2delta 4)
- CACNB1 (calcium voltage-gated channel auxiliary subunit beta 1)
- CACNB2 (calcium voltage-gated channel auxiliary subunit beta 2)
- CACNB3 (calcium voltage-gated channel auxiliary subunit beta 3)
- CACNB4 (calcium voltage-gated channel auxiliary subunit beta 4)
- CACNG1 (calcium voltage-gated channel auxiliary subunit gamma 1)
- CACNG2 (calcium voltage-gated channel auxiliary subunit gamma 2)
- CACNG3 (calcium voltage-gated channel auxiliary subunit gamma 3)
- CACNG4 (calcium voltage-gated channel auxiliary subunit gamma 4)
- CACNG5 (calcium voltage-gated channel auxiliary subunit gamma 5)
- CACNG6 (calcium voltage-gated channel auxiliary subunit gamma 6)
- CACNG7 (calcium voltage-gated channel auxiliary subunit gamma 7)
- CACNG8 (calcium voltage-gated channel auxiliary subunit gamma 8)
- DAG1 (dystroglycan 1)
- DES (desmin)
- DMD (dystrophin)
- EMD (emerin)
- GNAS (GNAS complex locus)
- IGF1 (insulin like growth factor 1)
- ITGA1 (integrin subunit alpha 1)
- ITGA10 (integrin subunit alpha 10)
- ITGA11 (integrin subunit alpha 11)
- ITGA2 (integrin subunit alpha 2)
- ITGA2B (integrin subunit alpha 2b)
- ITGA3 (integrin subunit alpha 3)
- ITGA4 (integrin subunit alpha 4)
- ITGA5 (integrin subunit alpha 5)
- ITGA6 (integrin subunit alpha 6)
- ITGA7 (integrin subunit alpha 7)
- ITGA8 (integrin subunit alpha 8)
- ITGA9 (integrin subunit alpha 9)
- ITGAV (integrin subunit alpha V)
- ITGB1 (integrin subunit beta 1)
- ITGB3 (integrin subunit beta 3)
- ITGB4 (integrin subunit beta 4)
- ITGB5 (integrin subunit beta 5)
- ITGB6 (integrin subunit beta 6)
- ITGB7 (integrin subunit beta 7)
- ITGB8 (integrin subunit beta 8)
- LAMA2 (laminin subunit alpha 2)
- LMNA (lamin A/C)
- MYBPC3 (myosin binding protein C3)
- MYH6 (myosin heavy chain 6)
- MYH7 (myosin heavy chain 7)
- MYL2 (myosin light chain 2)
- MYL3 (myosin light chain 3)
- PLN (phospholamban)
- PRKACA (protein kinase cAMP-activated catalytic subunit alpha)
- PRKACB (protein kinase cAMP-activated catalytic subunit beta)
- PRKACG (protein kinase cAMP-activated catalytic subunit gamma)
- PRKX (protein kinase cAMP-dependent X-linked catalytic subunit)
- RYR2 (ryanodine receptor 2)
- SGCA (sarcoglycan alpha)
- SGCB (sarcoglycan beta)
- SGCD (sarcoglycan delta)
- SGCG (sarcoglycan gamma)
- SLC8A1 (solute carrier family 8 member A1)
- TGFB1 (transforming growth factor beta 1)
- TGFB2 (transforming growth factor beta 2)
- TGFB3 (transforming growth factor beta 3)
- TNF (tumor necrosis factor)
- TNNC1 (troponin C1, slow skeletal and cardiac type)
- TNNI3 (troponin I3, cardiac type)
- TNNT2 (troponin T2, cardiac type)
- TPM1 (tropomyosin 1)
- TPM2 (tropomyosin 2)
- TPM3 (tropomyosin 3)
- TPM4 (tropomyosin 4)
- TTN (titin)

Pathway: dilated cardiomyopathy pathway
Dilated cardiomyopathy (DCM) is a condition in which the heart is weakened and enlarged resulting in inefficient blood pumping. Although mostly occurring in adults, it can also affect children.
Identifier: PW:0001036
Synonyms: DCM pathway
Parent terms: is a cardiomyopathy pathway
